# calcium ion sensor activity

Organism: Homo sapiens
Source: Harmonizome dataset GO Molecular Function Annotations 2025
Set type: molecular function
Association: gene-molecular function associations from curated gene annotations
Measurement: association by literature curation

Genes (21):
- EFHB (EF-hand domain family member B)
- SYT12 (synaptotagmin 12)
- SYT10 (synaptotagmin 10)
- SYT2 (synaptotagmin 2)
- SYT1 (synaptotagmin 1)
- SYT5 (synaptotagmin 5)
- SYT17 (synaptotagmin 17)
- SYT9 (synaptotagmin 9)
- SYT4 (synaptotagmin 4)
- SYT13 (synaptotagmin 13)
- SYT6 (synaptotagmin 6)
- SYT15 (synaptotagmin 15)
- SYT8 (synaptotagmin 8)
- EFCAB9 (EF-hand calcium binding domain 9)
- SYT3 (synaptotagmin 3)
- SYT15B (synaptotagmin 15B)
- EFHD1 (EF-hand domain family member D1)
- MICU3 (mitochondrial calcium uptake 3)
- SYT7 (synaptotagmin 7)
- MICU1 (mitochondrial calcium uptake 1)
- MICU2 (mitochondrial calcium uptake 2)

Link: http://amigo.geneontology.org/amigo/term/GO:0061891
